# GOBP_COLUMNAR_CUBOIDAL_EPITHELIAL_CELL_DEVELOPMENT

Organism: Homo sapiens
Source: MSigDB 2026.2.Hs, GO biological process

columnar/cuboidal epithelial cell development

Members (6):
- MIR29B1 (microRNA 29b-1)
- ROS1 (ROS proto-oncogene 1, receptor tyrosine kinase)
- TLR9 (toll like receptor 9)
- IL6ST (interleukin 6 cytokine family signal transducer)
- SRC (SRC proto-oncogene, non-receptor tyrosine kinase)
- YAP1 (Yes1 associated transcriptional regulator)

Exact source: GO:0002066
